Organism: Canis lupus familiaris
Source: miRDB v6.0
Method: targets predicted by MirTarget, scored from 50 to 100; a score above 80 is most likely real

Predicted targets, score 80 to 90 (1):
- NRN1 (neuritin 1)

Predicted targets, score 90 to 100 (1):
RIPOR2

microRNA: cfa-miR-151
